HOXA3
Homo sapiens, Harmonizome dataset JASPAR Predicted Human Transcription Factor Targets 2025

homeobox A3. In vertebrates, the genes encoding the class of transcription factors called homeobox genes are found in clusters named A, B, C, and D on four separate chromosomes. Expression of these proteins is spatially and temporally regulated during embryonic development. This gene is part of the A cluster on chromosome 7 and encodes a DNA-binding transcription factor which may regulate gene expression, morphogenesis, and differentiation. Three transcript variants encoding two different isoforms have been found for this gene. [provided by RefSeq, Jul 2008] (NCBI Entrez Gene Database, 3200)

Link: https://ncbi.nlm.nih.gov/gene/3200
Set type: transcription factor
Association: target gene-transcription factor associations predicted using known transcription factor binding site motifs
Measurement: association by computational motif search

Genes (1258):
AKAP17A, H4C15, OPN1MW3, TAAR8, ITGA10, OR4K17, LIPI, OR2L5, H3C7, GABRA1, FABP9, OR5AR1, DDI2, API5, GRID2, OR8H2, ZFHX4, PRR20E, PMEL, EVI5, NPFFR2, OR4E2, COPS2, FGF12, ZFAND2B,
ZMPSTE24, DOT1L, GLMN, PP2D1, MEF2C, EYS, CST8, DTHD1, TRAFD1, GOLGA8N, OR4K5, ZNF117, ERV3-1, LYG2, SNRPN, TMEM225B, PCDHA10, EMB, OR4Q3, CELF5, PGC, P2RY12, DEFB108B, VCX3B, ADGRL2,
ETFRF1, DNAI7, OR8U1, GPR141, CERKL, PITRM1, SLC15A5, ETFBKMT, OR4L1, OR10K1, KIF2B, FAM47E-STBD1, ERC2, CLCN5, LRRN3, CD200R1, OR4C6, FAABTP, DUXB, FCER1A, VPS72, SMARCAD1, PDK4, HTR3E, UBA3,
NME9, TTC39C, CTIF, TRIM49D2, PRXL2A, RBM33-DT, HECA, ZNF124, NPVF, RBM27, CD163, FYCO1, SFTA2, RFPL4AL1, PRKG1, OR10K2, RRAGB, CYLC2, DORIP1, TMEM178A, SLC26A3, OR5H6, OR1C1, ERCC1, DUSP28,
AGR3, DEFB112, IGSF6, DSCAM, ERMP1, ANKEF1, SLC25A46, GOLGA8T, GOLGA8H, GOLGA8J, BUB1B-PAK6, SPTA1, PCDHB11, NEO1, KRT24, PCDHGB4, UBN2, KNL1, HLA-DQB2, RNF133, OR4K14, DMAC1, MAGOHB, OR4K2, OR5T3,
ZNF519, SRI, COL4A6, COL4A5, OR10R2, H2BC4, RRH, OR10A7, MRNIP, TIPARP, NFKBIZ, TMPRSS4, LRRC69, MMP12, TGFBR1, FPGT-TNNI3K, MAGT1, PPM1A, ABCG1, OR1Q1, CNGB3, SLC39A13-AS1, CPA4, BIRC3, ARHGEF7,
SCPPPQ1, WDR76, MFAP1, MRPL48, OR5L1, SAMD9L, GNG11, ETNK1, OR4F17, NIPSNAP3A, PMF1-BGLAP, FCRLB, PDE8B, DEFB130A, ZMAT4, ASB14, IMMP1L, ACSS3, NDNF, LPAR4, GRIA1, CMKLR2, TNFAIP3, CRISP2, GMNN,
CHCHD2, PEX7, GOLGA1, MS4A1, DEFB114, ASB11, SPRYD4, TAAR9, CPNE2, SLC9A4, FOXC2, SPRY1, ZBBX, AFF3, PAQR3, GLYATL3, SULT1E1, OR5L2, CPA5, ABCB1, YY2, NEUROD1, TRPS1, TSPAN19, LRRIQ1,
PRKG2, CXXC4, TRIM64, RAPGEF3, FNDC7, SLC25A16, MIPEP, OR5I1, ELMOD1, SLC38A1, MFN1, CR2, CAPN7, FRMPD4, OR2T11, GJE1, IFNAR1, CD200R1L, SLC38A9, UNCX, DEFB130B, RFPL4A, CACNG8, TRIP4, PCLAF,
CLEC17A, GMNC, RIPOR1, CLDN12, TRAPPC3L, SPDYE8, DMXL1, IMPG1, ARHGEF26, ZNF235, IQCJ, OOSP1, TMEM176B, NUDCD1, ANKUB1, GABRR2, PSMC2, TRAK2, CYP7A1, OR8B3, GARIN4, COL14A1, OR10AG1, NPIPB11, CTLA4,
CASP4, ZNF195, NKAPD1, ZFP37, OR1L3, MYH1, TPBG, MIURF, GULP1, ARPP21, CLK4, NR3C1, REPIN1, H2AP, KRTAP4-8, PGAP1, OR2A1, LYRM7, AGPAT5, TRIM40, STRADB, MYH15, GALNTL6, ENTHD1, ADAMTS13,
SLC5A12, OR7C2, L3MBTL1, RNASE9, NBPF19, TAFA2, DEFB107B, HEY2, STEAP2, ZNF536, GZMH, KLB, OR8I2, NKAPL, OR4F15, DNM3, OR2A7, FAM240A, OTOL1, STATH, SGMS2, LYRM9, GFRA1, TRPA1, GRWD1,
OSTN, PTPRQ, OR7A5, OR7C1, CRISP3, DYNC2H1, GYS2, CD9, PLXNA4, CHGA, SPC25, CHD1L, VDAC2, MSS51, H2AC11, PLEKHA6, ITFG2, OR56B2, KCNMB3, PLEKHG7, MACC1, NPIPB12, ADH7, POSTN, OR4K13,
ASMT, NECAP1, MYRFL, OPN5, BPIFC, TAS2R9, VWA2, PAPOLG, FABP2, HYAL4, ALMS1, PCDHGB7, SHROOM3, SEMA3C, MSR1, OR9H1, DKK2, NEBL, VN1R5, OR52N4, DCTN3, TMEM106A, RALGPS2, MAPK4, TMEM126A,
OR5D3, IFNE, ASB15, CWC22, PLN, KLHL41, PI3, ARTN, OCLN, EYA4, MRPL15, THEMIS, GLYAT, CRLF2, CCDC172, PCDHB15, NMUR2, MYPN, PRPF38B, SERF1A, SERF1B, RBMXL2, CACYBP, TAS2R3, CDC42EP3,
OR10A4, TRIM49C, OR4N5, ZC3HAV1, OR5AL1, SLC39A12, ZNF770, OR52E5, CLEC7A, VAPB, OR4N4, MRPL54, CYLD, KLRC2, ABCA10, ERMN, OR4P4, H2BN1, HTR3B, UMPS, DDX60L, LYZL1, AGAP4, DAPK1, UTS2,
SLC60A1, UFM1, IL12B, ANGPTL1, MDFI, KRTAP22-2, ABCA5, VLDLR, TDO2, CD1E, MMP27, GASK1A, TEX50, NOL6, DUXA, HSD17B13, PLSCR5, DLC1, ZNF596, OR1A2, F13B, SOSTDC1, MYH10, BMP10, OR6C3,
COX7A2L, STS, PRODH2, MSTN, LEMD3, TFAP2D, CETN3, EPYC, AKAP1, CNTN1, JAK2, VPS45, DYTN, PCDHB6, OR7D4, BTG4, HOATZ, GARIN1B, NOSTRIN, CLDN18, BRMS1L, DEFB113, OR13C5, CFAP126, MCU,
OR5D18, MYH8, ACSM2A, MNAT1, AADAC, LEAP2, CDH19, CXCL10, ZNF701, STARD5, OR6N1, SCAF1, PSMA7, RPL38, ATP10B, EHHADH, ABCA6, SMIM35, COX7A2, PNKD, TAS2R13, SLC25A24, SEMA4F, COQ10B, OR7E24,
FKBP7, KCTD6, GALNT1, MID2, THAP6, SRSF8, C1QTNF1, AKR1E2, MAGED4, VANGL2, SCO1, OR8H3, ITGAV, RGS18, IL15, MSRB3, MPV17L, SLCO1B3, ASB4, SUGCT, SSU72L6, BRINP2, REXO2, CLDN14, DLX1,
CDKL4, APBB1IP, PTP4A1, WFDC10A, LIPK, GALNT17, AGBL5, OR9K2, TAS2R10, ZNF664, TUT7, OR2AE1, SALL4, PPFIBP1, DEFB105B, MALRD1, GIMAP2, TBR1, CSNK2A2IP, TSPAN32, GSTA1, GSTA2, LUZP2, DBF4B, FGL1,
SMTN, HSD17B2, STARD3NL, OR2AP1, GPA33, TUSC3, NDUFA8, MAPRE2, CRYAB, TRPM8, CRNKL1, TRIM6-TRIM34, LEKR1, FMO4, SPAG6, OR5M11, CLPSL1, OR6Y1, ZRANB1, NR2F2, RNASE7, RFTN2, BCS1L, CFHR3, TAS2R39,
METTL2B, MYCN, RBMX, ZBED3, GABRG2, SNX12, KCNJ2, CATSPERB, ERCC6L, PCDHB14, CYSLTR1, ADAM20, PAMR1, CREB5, AMTN, CASP1, TBL1X, GRAMD2B, CEACAM21, FUBP3, PROSER1, ADGB, MYOM2, UFL1, OR10G8,
TMEM63B, GPRC6A, CUBN, GUCY2D, UGT1A3, CLCN3, BARHL1, OR8S1, DUSP12, OR5V1, MSX2, DSPP, PM20D2, OR51M1, ABRACL, TMEM218, DLAT, IL31RA, MYOT, BMPER, NOX3, RNF222, QSER1, OR13G1, HESX1,
FPR1, ESM1, KRTAP15-1, RXFP2, MS4A3, SCARB1, ATP12A, ZNF585A, MCM3AP, SMR3A, ACSM4, TNPO1, OR8B8, OR52B6, GOLGA8B, SCN3A, DPH6, FFAR4, PNPLA8, ITGBL1, SPINK14, CACNA1D, MON1B, POLR1B, ZSCAN30,
RNF125, OR2M3, ADH6, ICOS, IL22RA2, POLM, LCE1F, H4C7, OMD, AASDHPPT, HIKESHI, ARHGEF10L, KRTAP17-1, TMEM244, VIM, TEK, POLR1A, OR5F1, B3GNT4, GPR87, HRNR, AK5, ABCB5, MAPK6, ZBTB8A,
BLID, KRT23, TPX2, OR2L2, ARHGAP24, CFAP65, TSPAN33, FANCC, SCYL2, IFI16, GHRHR, RNF20, RPS8, PGAP4, SORBS3, QPCT, DSG4, NDEL1, C6orf89, CNTNAP2, GJA8, MUC15, CLEC2D, GIMD1, TRPC1,
SLC13A1, BCAS4, NUP133, GTPBP1, OR14J1, GSTA5, OR9I1, PCGF6, APOOL, KBTBD11, NAT9, SLC38A12, PCDHGB3, CCDC152, TRIM22, NNT, GLIS3, PPIG, OR13D1, MYH4, DISP1, KPNA2, SS18L2, HNRNPA1L2, PRSS56,
MGP, RARS2, ORC3, RBP3, OR10G3, TSPAN6, WDCP, ZNF304, GJA10, KBTBD2, SLC31A2, UBAP1L, GPR183, SERPINB4, ITPRID1, LRRC70, ZNF737, NPAT, CABS1, MEP1A, ATM, FOXN3, OR52K1, OR5H15, ACOT1,
PYDC2, OR2T10, PCDHGA12, SPATA6L, KMT5C, LRRC19, IMPG2, ZKSCAN3, SLC9A9, TCEANC2, SEC23B, COL4A2, BICRAL, IL38, SEMA4B, THYN1, PRR23D2, FSIP2, RPAIN, TMEM144, COMMD4, FAM177B, PRAMEF26, GLRA2, VMA21,
DNASE2B, JHY, ZNF775, SEMA3A, FAM50B, LARP1B, KRT20, ERI1, TGFB1I1, TMEM202, KRTAP22-1, PREX2, KRTAP21-3, PROX1, TEX47, CAMK2B, TNFSF18, PCDHB8, SEC61A1, INPP4A, KRTAP3-3, PMAIP1, ZNF479, ARMCX3, ADAM32,
ITGA2, XPOT, SLMAP, OR8J3, ITM2B, HECTD2, SMIM30, PITX2, P2RY13, PCDHA6, LY6S-AS1, DRC8, HLA-DMB, SMU1, HMSD, OR52B4, OR6C2, HOXA4, FUNDC2, CENPW, PHACTR1, OR8J1, ABCA12, MPP2, LMBRD1,
EVI2B, UBQLNL, CENPF, WWTR1, MORF4L2, KRTAP6-2, HJV, SPATA31F1, FABP7, VWA5A, STX19, CYP4A22, TNFSF15, MGAT4C, FKBP14, HTN3, EVA1A, MMP10, EDA, BTNL2, DHDH, PPIAL4E, AKR1C1, TMEM106B, KRTAP2-2,
PCDH10, OR13A1, MAP3K19, POLR3F, ARHGAP18, KYAT1, PIK3C2G, GALNT5, NFAT5, FLG2, CD101, IDO2, TOR1AIP1, FBXO45, DEFB110, PITPNC1, CELA2B, FANCB, PFKM, OR6K6, MOSPD2, RTRAF, LINC02610, KRT35, TAAR2,
LDHB, XTBD1, PCDHGA10, TOGARAM2, RPS7, KLF7, PAK4, PPP1R12B, COX15, FMO3, TSLIG3B, OR5T1, OR1B1, EIF4EBP2, CD163L1, SORBS2, BPIFB6, COLEC10, TMPRSS11D, PABPC5, PBRM1, LRRC37A2, IL18R1, KNSTRN, MAGEB10,
OR11H4, DHRS9, RASSF6, OR6C6, IFT54, EQTN, TDRD15, OR4Q2, PPP1R3C, KDM3A, CCDC179, OR2M2, FBN2, TBX5, CHGB, REG3A, LYPLAL1, MRPL19, PCCB, DCD, C8B, OR4K1, CNOT10, EHF, CR1,
ZNF267, MSL3B, KRTAP19-5, ACRV1, TARBP2, DEFB109B, COL28A1, OR11H7, SULT1B1, SLITRK4, TLR4, COPS3, PLGLB2, IFNG, RAB11A, HIF1AN, PLPPR5, COBLL1, OR6M1, OR2J1, IST1, PCDH18, OR8B12, HIGD1B, CTSK,
EVX2, GABRA5, PAGE5, ANKRD44, LAIR1, ZNF543, FAM43B, CCDC81, SLC24A4, BAZ1A, PRRX1, ZEB2, OR6K3, ROS1, CLEC9A, SMIM18, SLC38A11, CSAG2, TARP, DBR1, ANO3, TBCA, MYRIP, TFEC, PLA2G12B,
TIGAR, BCAT2, ABLIM3, CTR9, BRIX1, MARCHF7, NCR2, NTPCR, FETUB, IRAK3, TMPRSS2, ABCA4, TRPC5OS, TMEM273, PPP1R26, TASOR2, KRABD5, LGALS9C, EED, CD40LG, OR5B21, PCK1, ANKRD30B, PTPMT1, OR4C3,
CCDC91, UBE2E3, DBH, COL19A1, GPR82, IL20RB, SERTM2, AGR2, ARRDC3, TAS2R8, PRRG4, OSTC, TGM5, PCDHA7, SLAMF7, DAZL, GABPA, ZNF17, FAM174A, TAF11L3, VPS13A, KIAA1586, CENPVL1, OR5D16, TMEM156,
DTNA, IMMT, DEPTOR, TRMT11, GCG, ABHD14A, OR2G6, KLRB1, ZPBP, WBP2NL, TMEM184C, CCDC149, PDYN, ENPP4, RTTN, TAF11L7, SLC11A2, CCDC169-SOHLH2, ZNF816-ZNF321P, DNAJB4, ZNF816, KRT80, OR14L1, IBSP, UBASH3B,
ZNF624, GLYCTK, UTY, ARHGEF9, JCHAIN, PTPRU, ATP13A5, MRPS33, ATG10, SACS, NTRK2, B3GLCT, RFPL4B, CHRNA9, GOLGA8Q, OR2T33, ATG7, CDC14A, LECT2, STAT2, PRAMEF17, PIH1D2, FCRL5, OR5K2, UBXN4,
RPN2, TFAP2B, PIAS2, MUSK, SGCA, HABP2, OLAH, DEPDC5, CLEC12A, TRHDE, MLANA, OR51F1, INTS6L, ACSM3, TMEM39A, POGLUT1, CRYBG1, LGALS3, GPSM2, RIPK2, DPH2, USP43, MEST, ARID1B, GFY,
ZNF3, PTH2, OR52E4, HGD, CRB1, SMIM17, GALNT15, MUC13, WNT8B, SACK1B, CYP2C19, HEPACAM2, KDELR2, TBK1, FZD2, GCM1, RRN3, KRT39, BHMT, RPA3, GORASP2, CISD1, OR4N4C, CFAP206, OR8A1,
ANKRD42-DT, SDC2, BTN3A3, CREBRF, TRIM49B, BDH1, OR2A14, SNX10, PAPPA2, SGCD, USH2A, NPSR1, PHKA1, GABRR3, SEMA6A, HSD17B12, TMPRSS15, DSG1, PIK3C3, APOBEC4, MARCKS, TGM3, RTCA, COL6A5, OR4C15,
PFDN4, OR3A2, OR1R1, UGT2B28, SIX3, TNFSF13B, OR8D2, IFI35, DNTT, APH1A, ZCCHC8, PATE2, FGF13, SULF1, TMED6, OR51I2, TDRKH, OR8B4, GATM, AFG2B, OR5M10, KCNN4, LRRC4C, OR2A42, YPEL5,
CFAP91, GUCA2A, KPLCE, BRI3BP, CALCRL, IL2, HOMER2, OR5AS1, OR10Z1, MROH9, DSG3, FIP1L1, PHLDB2, SZT2, MED8, RASSF8, LACC1, CXCL13, ZNF728, MNDA, ARHGAP26, FGGY, ANXA9, METTL13, KIT,
KRTAP19-6, GNRH1, OR56B1, JCAD, FSCB, UBR4, LUM, MFSD11, RAB6C, H2BC5, HMGB4, RIPPLY1, FBXO4, LIMK2, NEU2, OR6F1, TMIGD1, SASH3, SPART, METAP2, SLC1A6, NPL, AQP9, SUSD4, SPINK5,
PCDHGA2, SPACA7, LDB2, NEDD1, GOLGA6L22, VCX, TRIM15, LIPM, GOLGA6L25, YARS2, FUBP1, GIPC2, SQOR, VTI1A, TRIM60, ZG16, ANKRD53, FGA, NCOR1, SSBP1, VCL, MAP10, AIM2, FGB, TMEM176A,
EAPP, PODXL, RHAG, RNF11, CDC5L, NREP, ZNF485, OR6P1, CENPO, CRYM, LCE3C, PCNP, SUPV3L1, SIGLEC16, RFC3, RWDD1, GTF2IRD1, OR52N1, DGCR6L, RBM8A, FOSL2, SAA2, SSX3, MLLT3, COX7C,
PNLIPRP1, GFM1, ATAD2, PRAMEF14, MALT1, AMBN, DDX3Y, PBLD
